Organism: Mus musculus
Source: Gene Ontology annotations
Aspect: molecular function
Evidence codes: IBA biological aspect of ancestor; IDA direct assay; IEA electronic annotation; IMP mutant phenotype; ISO sequence orthology; ISS sequence or structural similarity

Genes annotated directly (3):
- Cyp27a1 (cytochrome P450, family 27, subfamily a, polypeptide 1): enables, ISS
- Fdx1 (ferredoxin 1): contributes to, ISO
- Cyp11a1 (cytochrome P450, family 11, subfamily a, polypeptide 1): enables, IMP PMID:20834160; IMP (part of C21-steroid hormone biosynthetic process) PMID:20834160; IDA PMID:7527351; IEA; 4 more

GO term: cholesterol monooxygenase (side-chain-cleaving) activity
Catalysis of the reaction: cholesterol + reduced adrenal ferredoxin + O2 = pregnenolone + 4-methylpentanal + oxidized adrenal ferredoxin + H2O.
Identifier: GO:0008386
Parent terms: is a steroid hydroxylase activity; is a oxidoreductase activity, acting on paired donors, with incorporation or reduction of molecular oxygen, reduced iron-sulfur protein as one donor, and incorporation of one atom of oxygen
